Chondroitin N-acetylgalactosaminyltransferase
Homo sapiens, Harmonizome dataset InterPro Predicted Protein Domain Annotations

Link: https://www.ebi.ac.uk/interpro/entry/IPR008428
Set type: protein domain
Association: protein-protein domain associations by sequence similarity to domain signatures
Measurement: association by computational motif search

Genes (8):
- CSGALNACT2 (chondroitin sulfate N-acetylgalactosaminyltransferase 2)
- CHSY3 (chondroitin sulfate synthase 3)
- CHPF2 (chondroitin polymerizing factor 2)
- CHSY1 (chondroitin sulfate synthase 1)
- B4GALNT3 (beta-1,4-N-acetyl-galactosaminyltransferase 3)
- CHPF (chondroitin polymerizing factor)
- B4GALNT4 (beta-1,4-N-acetyl-galactosaminyltransferase 4)
- CSGALNACT1 (chondroitin sulfate N-acetylgalactosaminyltransferase 1)
